Organism: Homo sapiens
Source: Harmonizome dataset CTD Gene-Chemical Interactions
Set type: chemical
Association: gene-chemical associations by manual literature curation
Measurement: association by literature curation

Genes (85):
- ABCC2 (ATP binding cassette subfamily C member 2)
- ABCC3 (ATP binding cassette subfamily C member 3)
- ABCC4 (ATP binding cassette subfamily C member 4 (PEL blood group))
- AHR (aryl hydrocarbon receptor)
- AKT1 (AKT serine/threonine kinase 1)
- AXIN2 (axin 2)
- BAK1 (BCL2 antagonist/killer 1)
- BAX (BCL2 associated X, apoptosis regulator)
- BRAF (B-Raf proto-oncogene, serine/threonine kinase)
- CASP3 (caspase 3)
- CCNA1 (cyclin A1)
- CCNA2 (cyclin A2)
- CCNB1 (cyclin B1)
- CCND1 (cyclin D1)
- CCNE1 (cyclin E1)
- CCNE2 (cyclin E2)
- CDH1 (cadherin 1)
- CDH2 (cadherin 2)
- CDK2 (cyclin dependent kinase 2)
- CDK4 (cyclin dependent kinase 4)
- CDKN1A (cyclin dependent kinase inhibitor 1A)
- CDKN1B (cyclin dependent kinase inhibitor 1B)
- CREB1 (cAMP responsive element binding protein 1)
- CTNNB1 (catenin beta 1)
- CYP2B6 (cytochrome P450 family 2 subfamily B member 6)
- CYP2E1 (cytochrome P450 family 2 subfamily E member 1)
- CYP3A4 (cytochrome P450 family 3 subfamily A member 4)
- DNAJC7 (DnaJ heat shock protein family (Hsp40) member C7)
- DUSP1 (dual specificity phosphatase 1)
- E2F1 (E2F transcription factor 1)
- EGFR (epidermal growth factor receptor)
- ELK1 (ETS transcription factor ELK1)
- ERBB2 (erb-b2 receptor tyrosine kinase 2)
- FOXM1 (forkhead box M1)
- FOXO1 (forkhead box O1)
- G6PC1 (glucose-6-phosphatase catalytic subunit 1)
- GAB1 (GRB2 associated binding protein 1)
- GADD45B (growth arrest and DNA damage inducible beta)
- GLUL (glutamate-ammonia ligase)
- GSK3B (glycogen synthase kinase 3 beta)
- HNF4A (hepatocyte nuclear factor 4 alpha)
- JAK1 (Janus kinase 1)
- JAK2 (Janus kinase 2)
- JUN (Jun proto-oncogene, AP-1 transcription factor subunit)
- MAP2K2 (mitogen-activated protein kinase kinase 2)
- MAP2K4 (mitogen-activated protein kinase kinase 4)
- MAP2K7 (mitogen-activated protein kinase kinase 7)
- MAP3K7 (mitogen-activated protein kinase kinase kinase 7)
- MAPK1 (mitogen-activated protein kinase 1)
- MAPK3 (mitogen-activated protein kinase 3)
- MCL1 (MCL1 apoptosis regulator, BCL2 family member)
- MDM2 (MDM2 proto-oncogene)
- MED1 (mediator complex subunit 1)
- MET (MET proto-oncogene, receptor tyrosine kinase)
- MKI67 (marker of proliferation Ki-67)
- MTOR (mechanistic target of rapamycin kinase)
- MYC (MYC proto-oncogene, bHLH transcription factor)
- NCOA1 (nuclear receptor coactivator 1)
- NCOA6 (nuclear receptor coactivator 6)
- NR1I2 (nuclear receptor subfamily 1 group I member 2)
- NR1I3 (nuclear receptor subfamily 1 group I member 3)
- PAK2 (p21 (RAC1) activated kinase 2)
- PCK1 (phosphoenolpyruvate carboxykinase 1)
- PCNA (proliferating cell nuclear antigen)
- PDPK1 (3-phosphoinositide dependent protein kinase 1)
- PLCG1 (phospholipase C gamma 1)
- PPARGC1A (PPARG coactivator 1 alpha)
- PPP1CA (protein phosphatase 1 catalytic subunit alpha)
- PRKACA (protein kinase cAMP-activated catalytic subunit alpha)
- PTEN (phosphatase and tensin homolog)
- PTGS2 (prostaglandin-endoperoxide synthase 2)
- PTK2 (protein tyrosine kinase 2)
- PTK2B (protein tyrosine kinase 2 beta)
- RAF1 (Raf-1 proto-oncogene, serine/threonine kinase)
- RB1 (RB transcriptional corepressor 1)
- RBL1 (RB transcriptional corepressor like 1)
- RXRA (retinoid X receptor alpha)
- SLC19A1 (solute carrier family 19 member 1)
- SMAD2 (SMAD family member 2)
- SOD1 (superoxide dismutase 1)
- STAT3 (signal transducer and activator of transcription 3)
- SULT2A1 (sulfotransferase family 2A member 1)
- TCF4 (transcription factor 4)
- UGT1A1 (UDP glucuronosyltransferase family 1 member A1)
- YAP1 (Yes1 associated transcriptional regulator)

Gene list: 1,4-bis(2-(3,5-dichloropyridyloxy))benzene
Link: http://ctdbase.org/detail.go?type=chem&acc=C028474
